Organism: Homo sapiens
Source: Alliance of Genome Resources disease annotations
Evidence codes: IAGP association of genotype and phenotype; IEA electronic annotation

Associated genes (1):
- THAP1 (THAP domain containing 1): implicated via orthology, IEA based on Thap1 (Mmu) | implicated, IAGP

Disease: torsion dystonia 6
A generalized dystonia that is characterized by early-onset generalised dystonia typically involing the craniocervical region with spasmodic dysphonia that has material basis in autosomal dominant inheritance of heterozygous mutation in the THAP domain containing 1 gene (THAP1) on chromosome 8p11.
Identifier: DOID:0090039
Synonyms: DYT6; THAP1-RELATED DISORDER; Torsion dystonia adult onset mixed type
Parent terms: is a autosomal dominant disease; is a Dystonia Musculorum Deformans
